Organism: Homo sapiens
Source: DisGeNET, curated associations
Class: Neoplastic Process

Associated genes (6):
- KDM6A (lysine demethylase 6A): score 0.52; UNIPROT; 0 papers
- TET2 (tet methylcytosine dioxygenase 2): score 0.50; UNIPROT; 0 papers
- ETV6 (ETS variant transcription factor 6): score 0.39; ORPHANET; 2 papers
- DNMT3A (DNA methyltransferase 3 alpha): score 0.37; UNIPROT; 0 papers
- PDGFRB (platelet derived growth factor receptor beta): score 0.33; ORPHANET; 2 papers
- EZH2 (enhancer of zeste 2 polycomb repressive complex 2 subunit): score 0.32; UNIPROT; 0 papers

Disease: Leukemia, Myelomonocytic, Chronic
UMLS: C0023480
